Phenotype: nutrient uptake: decreased rate (tryptophan)
Species: Saccharomyces cerevisiae S288C
Database: Saccharomyces Genome Database phenotype annotations
Parent terms: is a nutrient uptake: decreased rate

Genes whose perturbation gives this phenotype (3):
- CHS5 (Chs5p): null, classical genetics, rate of tryptophan uptake is severely reduced in the null mutant; suppressed by overexpression of Ta PMID:33978245
- GWT1 (glucosaminyl-phosphotidylinositol O-acyltransferase): conditional, classical genetics, reduced temperature (16°C), uptake rate is 30% that of wild-type cells at 45 minutes PMID:16361252
- ERG6 (sterol 24-C-methyltransferase): null, classical genetics, reduced temperature (22°C), 6-fold reduction relative to wt PMID:2677674
